Organism: Homo sapiens
Source: Enrichr library Orphanet Augmented 2021
Set type: genes associated with a disease
Resource: http://www.orphadata.org/

Genes (101):
- HAO2 (hydroxyacid oxidase 2)
- SERPINA11 (serpin family A member 11)
- RGN (regucalcin)
- SLC17A1 (solute carrier family 17 member 1)
- APCS (amyloid P component, serum)
- HJV (hemojuvelin BMP co-receptor)
- ITIH3 (inter-alpha-trypsin inhibitor heavy chain 3)
- TMEM82 (transmembrane protein 82)
- ANGPTL8 (angiopoietin like 8)
- SERPINA7 (serpin family A member 7)
- APOC3 (apolipoprotein C3)
- PRODH2 (proline dehydrogenase 2)
- ABCG8 (ATP binding cassette subfamily G member 8)
- MLXIPL (MLX interacting protein like)
- SERPINA6 (serpin family A member 6)
- C8B (complement C8 beta chain)
- FABP1 (fatty acid binding protein 1)
- SLC25A47 (solute carrier family 25 member 47)
- AHSG (alpha 2-HS glycoprotein)
- ADH1A (alcohol dehydrogenase 1A (class I), alpha polypeptide)
- MBL2 (mannose binding lectin 2)
- GPT (glutamic--pyruvic transaminase)
- ASPG (asparaginase)
- GC (GC vitamin D binding protein)
- SERPINA5 (serpin family A member 5)
- UGT2B10 (UDP glucuronosyltransferase family 2 member B10)
- VTN (vitronectin)
- BTBD16 (BTB domain containing 16)
- FGA (fibrinogen alpha chain)
- APOB (apolipoprotein B)
- SLC28A1 (solute carrier family 28 member 1)
- SLC22A3 (solute carrier family 22 member 3)
- AGXT (alanine--glyoxylate aminotransferase)
- PLA2G12B (phospholipase A2 group XIIB)
- AKR1C1 (aldo-keto reductase family 1 member C1)
- KNG1 (kininogen 1)
- AADAC (arylacetamide deacetylase)
- HPR (haptoglobin-related protein)
- HPD (4-hydroxyphenylpyruvate dioxygenase)
- TMEM37 (transmembrane protein 37)
- CPN1 (carboxypeptidase N subunit 1)
- F11 (coagulation factor XI)
- SLC2A2 (solute carrier family 2 member 2)
- CFI (complement factor I)
- RBP4 (retinol binding protein 4)
- F13B (coagulation factor XIII B chain)
- FETUB (fetuin B)
- C6 (complement C6)
- APOH (apolipoprotein H)
- LBP (lipopolysaccharide binding protein)
- AZGP1 (alpha-2-glycoprotein 1, zinc-binding)
- NR0B2 (nuclear receptor subfamily 0 group B member 2)
- SERPINF2 (serpin family F member 2)
- CYP4F12 (cytochrome P450 family 4 subfamily F member 12)
- SLC22A7 (solute carrier family 22 member 7)
- F9 (coagulation factor IX)
- PALMD (palmdelphin)
- C4BPA (complement component 4 binding protein alpha)
- PCK1 (phosphoenolpyruvate carboxykinase 1)
- ADH1B (alcohol dehydrogenase 1B (class I), beta polypeptide)
- FGG (fibrinogen gamma chain)
- APOA5 (apolipoprotein A5)
- ALB (albumin)
- SAA4 (serum amyloid A4, constitutive)
- AMBP (alpha-1-microglobulin/bikunin precursor)
- HPX (hemopexin)
- C8A (complement C8 alpha chain)
- PROC (protein C, inactivator of coagulation factors Va and VIIIa)
- EXOC3L4 (exocyst complex component 3 like 4)
- A1CF (APOBEC1 complementation factor)
- HABP2 (hyaluronan binding protein 2)
- GPD1 (glycerol-3-phosphate dehydrogenase 1)
- FGB (fibrinogen beta chain)
- F10 (coagulation factor X)
- HMGCS2 (3-hydroxy-3-methylglutaryl-CoA synthase 2)
- ACSM5 (acyl-CoA synthetase medium chain family member 5)
- FCN3 (ficolin 3)
- SERPINC1 (serpin family C member 1)
- CFB (complement factor B)
- F2 (coagulation factor II, thrombin)
- GCGR (glucagon receptor)
- SERPINA4 (serpin family A member 4)
- TPPP2 (tubulin polymerization promoting protein family member 2)
- C3 (complement C3)
- PON1 (paraoxonase 1)
- OIT3 (oncoprotein induced transcript 3)
- CCL14 (C-C motif chemokine ligand 14)
- AZGP1P1 (AZGP1 pseudogene 1)
- AFM (afamin)
- SLC17A2 (solute carrier family 17 member 2)
- HYAL1 (hyaluronidase 1)
- LDHD (lactate dehydrogenase D)
- UGT2B4 (UDP glucuronosyltransferase family 2 member B4)
- MAOB (monoamine oxidase B)
- PRAP1 (proline rich acidic protein 1)
- TM4SF5 (transmembrane 4 L six family member 5)
- MAT1A (methionine adenosyltransferase 1A)
- FGL1 (fibrinogen like 1)
- AQP7 (aquaporin 7)
- PON3 (paraoxonase 3)
- CFHR2 (complement factor H related 2)

Gene list: Hyaluronidase deficiency ORPHA:67041
